Gene list: Varicosity
Species: Homo sapiens
Database: Harmonizome dataset COMPARTMENTS Text-mining Protein Localization Evidence Scores 2025
Description: Non-terminal inflated portion of the axon, containing the specialized apparatus necessary to release neurotransmitters. (Gene Ontology, GO_0043196)
Link: http://amigo.geneontology.org/amigo/term/GO:0043196
Set type: cellular component
Association: protein-cellular component associations from automated text-mining of biomedical literature
Measurement: association by text-mining

Genes (565):
SLC17A6, TH, SLC18A3, SH2D3C, TAC1, SLC32A1, SLC18A2, NPY, SLC17A7, SYP, SYN1, CALB1, DBH, PVALB, SLC17A8, CPAMD8, SV2A, SYN3, LLGL1, SLC6A3, SYN2, NANOS1, SLC17A9, NGF, SST,
CALB2, SYT1, FBF1, MAOA, PXDNL, PXDN, GAD1, SLC6A5, BDNF, GPHN, HCRT, SNAP25, LGALS4, TPH2, FXYD1, MYO5A, ELAVL3, RIC8B, MAOB, GAD2, GDA, APP, PRSS38, GRIA1, FOS,
RIPK2, METAP2, GRM1, UNC13B, TRPV1, TTF2, THY1, VAMP2, CRH, P2RX1, OXT, PEMT, DYNLL1, FBN2, P2RX3, AGGF1, UCHL1, GRID2, OPRM1, SLC6A2, TPH1, CALM3, SPAST, BTBD2, RBFOX3,
CALML6, DDC, OR2M2, CALML4, CALML5, CALML3, ADIRF, ERC1, NRXN1, RPUSD2, OR6C70, AQR, GAP43, MAP6, SLC39A13, COMT, CELSR3, SEMA3A, NRXN2, KIF1A, ACHE, CPNE7, OR2L3, CARTPT, OR10AG1,
GALP, OPN4, FOXC2, HTR1A, EDN1, GDNF, OR6C1, HECA, PDYN, GFAP, INS, NLGN2, NTS, CTBP2, GRIA2, NTN1, POMC, C4A, POTEF, NTF3, IGDCC3, PMCH, SNCA, SLC18A1, HTR2A,
CACNA1B, MYH14, ARHGAP44, LHFPL3, TAC3, EPHA1, SLC5A7, EARS2, KCNA3, CREB1, GRIN2B, P2RX2, TRPV4, TRH, SATB1, SYNGR3, NLGN3, DLG1, SCN2A, BSN, KCNB1, EFNB3, SARM1, STX1A, NEXN,
RHOA, GRM6, DAGLA, GNRH1, GAPDH, PLXNA4, CPNE4, AVPR2, PRKACG, MAPT, PRKACB, OR5I1, SEMA6A, OR4A16, AQP8, NTRK1, CDK5, GRM5, SSBP3, CBLN1, EFNB1, FN1, S100B, EPHA4, KIT,
KCNK18, GRM2, PPP1R1B, EFNB2, SDF4, GRIK3, UNC119, CAV3, KCNT2, NLRP3, CACNA1F, ERLN, SLC12A5, GJD2, SLC6A1, PLXNA3, FBXW9, NLGN1, AKT1, FEV, AGRP, SYNGAP1, DSCAM, GFRA3, FKBP14,
GRIK5, HCRTR1, CDON, EDN3, KCNA1, PCDHA4, DRD2, TRHR, P2RX6, CAMSAP2, AIF1, RHOD, CYP27A1, CAMK2A, THBD, NTSR1, MECP2, DRD4, KIAA0753, ISL1, GRIN2A, NMNAT2, TRIM26, LOX, LMX1B,
SLITRK3, DNAH8, TGFB1, MYH3, AMIGO2, GRIK4, AGTPBP1, AGL, CHST14, RIMS1, F3, ANK3, VWF, P2RY4, OPN1LW, SYT7, EPRS1, PLXNC1, OLIG2, CDC42, SCGN, NTRK2, CACNA1C, EFNA3, MAP1B,
MMP26, MUSK, CAMSAP1, PIRT, NTF4, PLXNB1, GNAQ, RAB5A, VTI1B, FGF14, PLXNB3, CDH9, GJA1, GPT, ESR1, PECAM1, CTNNAL1, NLGN4X, GSR, TRPM8, KIF5B, IL6, TARDBP, NYX, SYT2,
GRIK1, ADORA2A, SP4, PRKCG, UCN3, EPHB1, CAV2, STH, PLXNA2, SOX14, SLC66A1, GFRA2, HES6, FAT1, DNM1, PPFIA3, SCN1A, KCNC3, DYNC1H1, CADPS2, GRIN3A, APBA1, ANKFY1, ESR2, LIMK1,
KCNA2, CNGB3, NRTN, CACNA1D, NLGN4Y, TRPC4, TRPC1, VSX1, GJB6, PRG2, L1CAM, SLITRK1, OR51B4, KCNC1, ENO2, P2RY6, MMP8, MPP2, KISS1, SERPINC1, CDH2, GRIA4, STC2, JAM2, HTR2C,
HOMER1, MAPK3, SLC36A2, NECTIN1, CNTNAP1, CNTF, RGS14, DAGLB, PICK1, PTF1A, CALHM1, RYR1, NRXN3, SLC1A1, TIMP1, TRPA1, VAMP1, NPY2R, CASK, PPY, PTPRS, UNC13A, PRSS27, HCN4, FGF13,
FOXD1, TMEM47, GUF1, MAPK8IP2, NES, RYR2, LHX6, PPFIA1, RTN4, ARTN, PDE5A, SLC6A11, SLC6A13, AGXT, DPT, FRYL, PRKCA, CD34, FAM13C, VIPR1, MMP17, TRPC5, PHGDH, SELENOP, STX7,
RGS11, B3GALT6, SYT4, ADCYAP1, ITSN1, TNF, STXBP1, PIEZO2, PLEKHG5, MGP, RBPMS, NEFH, ZNF469, GRM4, MTOR, CA1, ARHGAP32, PIK3CA, ECE1, CHGA, GRM7, CRHR1, KCNC4, SYNJ1, DRD1,
PCDHAC2, KCNIP3, GPRIN1, EPHB4, KCNK10, IL1B, VSX2, SOD1, CAV1, RAB8A, RUNDC1, DISC1, HACL2, ASIC3, SLC1A2, COL3A1, NKX2-1, NRG2, ATP4A, ATP12A, CNGA3, JUN, APOE, VIPR2, TUBB3,
UCMA, MGLL, RET, NPPC, TCFL5, TBPL1, TRPC7, DCX, GHRL, FNBP1L, NCAM1, CNTN5, TDP2, RMP64, NPVF, CNMD, HTR3A, KALRN, BCHE, LMF2, EN1, CTNNB1, PIEZO1, EOMES, ARRB2,
SCN3A, MMP2, SRC, STXBP5, TACR1, SCN10A, CYLD, SEMA3F, KCNA4, CTRL, PLXNB2, EGFR, CNGB1, RECK, PRL, NFASC, CAMK4, CPNE1, CD300C, GABRA2, BCL11B, GRAMD1B, DCTN1, CHGB, CD8A,
CSRP1, TBR1, TBXAS1, NPY1R, HIF1A, KCNK4, PROX1, ZFHX3, NANOS3, FAM107A, MAPRE3, VKORC1, SLC2A1, HGFAC, SH3GL3, ERVW-1, MYCBP2, SV2B, POU2AF1, ATP5F1B, NTRK3, PAX6, CADM1, NCBP2, CD68,
ITIH4, CFL2, LDB2, SLC6A4, TRPC6, LHB, CDH12, TMTC1, GNA11, PDE6B, NMT1, LEPROT, CAMK2G, ACVRL1, AJM1, B4GALT7, RAP1A, AMPH, CNN1, NEFL, PRDM5, C1S, ARR3, EFNA2, NPY5R,
OXTR, KCND3, VPS72, APEX2, PDGFRB, RCVRN, EMX1, TACR3, SLC1A3, IRAG1, PRRC2B, ARC, RPH3A, GJD3, ASCL1, ENG, PLAT, KRIT1, PAH, PYDC1, FGF8, STX3, CTNNA2, POU4F2, SNAP91,
ABCA4, ETFBKMT, CDH17, ICAM1, SCN8A, CACNA1G, DNTT, SH3GL1, VCAM1, MNX1, GRID1, SOX2, CASP3, EGF, PLOD1
